Organism: Mus musculus
Source: Enrichr library Allen Brain Atlas
Set type: genes expressed above or below the brain average in a brain structure
Resource: http://www.brain-map.org/

Up-regulated or higher (301):
Txndc8, Pcolce, Arhgap28, Gata5, Kcne3, Gpx7, Gabra6, Dpysl4, Bpifb2, Zfp518a, Ttc24, Cdkal1, Lcn10, Ugt2b5, Igf1, Pkd1l1, Cass4, Icam1, Iqcj, Taf1d, Nfe2l2, Hspa13, Ovca2, Emp3, Dcstamp,
Lin54, Nlrp9b, Chst3, Tmc6, Ephx3, Irak1bp1, Adamts6, Itgae, Pax7, Mixl1, Nkg7, Prkd3, Purg, Troap, Rttn, Cfi, Opn4, C2ORF61, Srms, Samd3, Wbp2nl, Rims4, Pou4f1, Ly6g5c, Magt1,
Alpk1, Traf4, Crip1, Plcb2, Myl12b, Decr1, Cpsf4l, Dlx2, Rassf2, Lrrc10b, Tcfl5, Frg1, Gldn, Aoc3, Tnfsf18, Tbx6, Or51e1, Tbpl2, Ano2, Dnajb7, Iqck, Btn1a1, Eri1, REG1B, Heatr5a,
Klkb1, Slc22a2, Alas2, Ocm, Zfp503, Pnlip, Grin3b, Parvb, Pcsk4, Pfas, Mpzl3, Ugt2a3, Erp27, Hdac10, Col24a1, Arhgap42, Birc3, Prdm6, Cd274, Pla2g4f, Ryr3, KIAA0391, Kcnj8, Rcl1, Rftn2,
Zic5, Kcng1, Pou2f3, Cp, Frem2, Cox16, Cnih3, Gjd2, Krtap15-1, Tmem204, Adamts13, Allc, Krt4, Slc2a5, C1ORF74, Hephl1, Gba1, Ptpmt1, Lipm, Neu2, Ostn, Casp8ap2, Baz2b, Relb, Dpt,
Inhbc, Nudcd2, Saxo1, Trpv1, ZNF267, Ccna1, Slamf1, Kcnj12, SAA2-SAA4, Gbe1, Dusp2, Rad9b, Mtr, Pgm1, Slc18a1, Cd79b, Slc22a13, Cpa6, Zkscan17, Pkhd1l1, Bnipl, Cav1, Mybpc2, Sycp3, Myh7,
Efcab5, Slc29a2, Tada2a, Parp16, Zfp488, Mafk, Il20ra, Abcg2, Agr2, Pkd2l2, Col8a2, Pard6g, Or2c1, Tmem54, C9ORF50, Patl2, Prss35, Marveld3, Crabp2, Rpl27, TTC30A, Tmem220, Gpr82, Serp1, Tdrd1,
Setbp1, Shisal1, Pter, Atp1b4, Lad1, Ephb4, Gpr88, Nr1h4, Gngt1, Abtb2, Pla2g4a, Ebf2, Mcm3, Gpr139, Pmel, Ctrl, Muc20, Myot, Lefty2, S100a10, Loxl2, LOC101929327, Or51f2, Cd300ld, Lrfn3,
Trpm1, Fam170a, Frmd4b, Ercc6l, Sema5b, Frs3, Uxt, Tmc1, C9ORF43, Pex7, Spmap2l, Pbx1, Irf7, Ssbp1, Bub1, Plac8, Or4b1, Crebzf, Lox, Cideb, Ddx11, Lca5l, Shh, Lat, Bbs10,
ZNF362, MMP23B, Cradd, Mapk12, Ripor3, Mpz, Ccdc34, Gphb5, Vps13c, Gcc1, Engase, Elf4, Lyplal1, Dcst1, Aqp5, Crh, Brca1, Mmp3, Xkr9, Cd84, Adam29, Il1r2, CSHL1, Sytl4, Apoa1,
Zbtb10, Or2t6, Apcs, Adam30, Magee2, Prodh2, Wdr72, Nr5a1, Nmu, ZNF408, Tut4, Cyp1a1, Fmn1, Bpifa3, Aipl1, Mcm6, Nt5c1b, Marchf1, Agr3, Pou4f3, Col9a1, C16ORF95, Rnf138, Tent5d, Igfbp3,
Ly75, Ift54, Mtrf1l, Adam19, Crisp2, Txnrd2, Heatr6, Aif1, Stbd1, C1QTNF9B, Gfer, Sox17, Ppm1d, Gcnt3, Cop1, Samd11, Gpat2, Reg3g, Tnni3, Ncoa4, Lyg2, Asb15, Zfyve26, Col4a3, Rbm4b,
Emp1

Down-regulated or lower (300):
Abhd13, Aco2, Acta1, Agpat5, Ak1, Amz2, Ank3, Arcn1, Arf1, Armc9, Aspscr1, Atad3a, Atat1, Atcay, Atl3, Atp1b2, Atp5pd, Atp6ap1, Atp6v0a2, Atp6v1b2, Azi2, Banp, Bbc3, Bcan, Bcl6,
Bcl9, Bicdl2, Bptf, Brwd1, C11ORF30, C19ORF70, Ca8, Cacna1d, Cacna2d3, Calr, Capns1, Capza1, Cavin3, Cbfa2t2, Ccdc7a, Ccdc91, Ccnl2, Cd2ap, Cdc27, Cdk10, Cdnf, Cdx1, Cga, Chd1l, Chd4,
Chga, Clic1, Clip2, Cnpy3, Cnr2, Col13a1, Copb1, Cox7a2, Creb3l2, Cryz, Cul1, Cyp11a1, Dclk2, Def8, Dnaaf11, Dnai4, Dnmt1, Dop1b, Dph2, Dtnb, Dus3l, Eed, Eef1d, Eif2ak2, Eif2b1,
Eif2b5, Elovl4, Ero1a, Exoc3, Eya3, F13b, Fbh1, Fbxo21, Fcho1, Fgf17, Fkbp15, Fkbp4, Flot1, Flvcr2, Flywch1, Frmd8, FUT10, Gabbr2, Gabra1, Gabrb2, Gak, Gdap1l1, Gde1, Get3, Git2,
Gjd3, Glul, Glyctk, Gpaa1, Gpr162, Gsg1, Gsk3b, Gtpbp6, Hexd, HMP19, Hoxd9, Hpse2, Hsf5, Hspa5, Hus1b, Ifnar1, Igfbp7, Itfg1, Itgam, Itgb6, Itgb7, Itm2a, Kat8, Kcnc2, Kcnip4,
Kcnn4, Kcnq1, Kdelr1, Kif22, Klf3, Klhdc3, Klhl17, Lamb1, Lin37, Lmcd1, Lrrc46, Lzts2, Map3k9, Mapk8ip2, Marchf7, Matr3, Med30, Mlph, Mon1b, Mrpl43, Mrpl48, Mrpl51, Mst1, Psap, Mtmr4,
Mus81, N4bp3, Nap1l5, Napb, Naxd, Ncam2, Ncdn, Ndfip1, Ndufa5, Ndufb9, Nfkbiz, Nop14, Nphp3, Ntan1, Nudt15, Olig2, Ormdl3, Osbp2, Osbpl2, Ostm1, P3h4, Pabir1, Paf1, Pafah1b1, Pcdh1,
Pcp4, Pdha1, Pdzd2, Pdzrn4, Phf10, Pigs, Pik3r2, Plekhf2, Pou3f2, Ppa2, Ppp1r18, Ppp1r26, Ppp2r5b, Ppp6r2, Ppp6r3, Pramel13, Prdm11, Prdm16, Prep, Prpf19, Prpf6, Psmd14, Psmg1, Pspc1, Pus10,
Rab3a, Raly, Ranbp9, Rangap1, Rasgrf1, Rasgrf2, Rbm15b, Rbm17, Reep5, Rela, Rexo1, Rnf145, Rnf208, Rnf38, Rnf5, Rpf2, Rpl13, Rpl7, Rplp0, Rrs1, Rsf1, Samsn1, Scg5, Sdad1, Sec13,
Sec61a2, Sem1, Serinc5, Serpinb8, Set, Slain1, Slc16a13, Slc27a1, Slc29a3, Slc37a3, Slc39a4, Slc7a4, Smap2, Smtnl1, Snap25, Snapc3, Snapc4, Snx3, Sorl1, Spag7, Sprr3, Spsb3, Srfbp1, Srpk1, Stk16,
Syngr2, Taf4, Tdrkh, Tead2, Tef, Tfcp2, Tia1, Tifab, Tigd3, Tm2d3, Tmed10, Tmem138, Tmem165, Tmem214, Tmem234, Tmem59l, Tmie, Tmx2, Tnpo3, Trappc2, Trappc5, Trappc6a, Trp53i11, Trpm7, Tspyl4,
Txndc9, Txnl4a, U2af2, Ube2j1, Ubl3, Ubl7, Ubqln1, Uchl3, Uckl1, Uhmk1, Usf1, Usp47, Utp11, Vash2, Vldlr, Wasf2, Whamm, Xpo5, Xpo6, Rad51, Ywhae, Zfp239, Zfp385a, Zfp426, ZNF416

Set: r8 part of inferior olive
